GO term: chloride:monoatomic cation symporter activity
Species: Schizosaccharomyces pombe
Database: Gene Ontology annotations
Description: Enables the transfer of a solute or solutes from one side of a membrane to the other according to the reaction: cation(out) + Cl-(out) = cation(in) + Cl-(in).
Identifier: GO:0015377
Parent terms: is a chloride transmembrane transporter activity; is a monoatomic anion:monoatomic cation symporter activity
Child terms with annotated genes: potassium:chloride symporter activity (1)
Aspect: molecular function
Evidence codes: IEA electronic annotation

Genes annotated directly (1):
- vhc1 (vacuolar membrane cation-chloride cotransporter Vhc1): enables, IEA
